TORC1 complex
Sus scrofa, Gene Ontology annotations

A protein complex that contains at least TOR (target of rapamycin) and Raptor (regulatory-associated protein of TOR), or orthologs of, in complex with other signaling components. Mediates the phosphorylation and activation of S6K. In Saccharomyces, the complex contains Kog1p, Lst8p, Tco89p, and either Tor1p or Tor2p.

Identifier: GO:0031931
Synonyms: nutrient sensitive complex; rapamycin and nutrient-sensitive TOR complex; TOR complex 1; TORC 1 complex; TORC1
Parent terms: is a TOR complex
Aspect: cellular component
Evidence codes: IBA biological aspect of ancestor; IEA electronic annotation

Genes annotated directly (5):
- TTI1 (TELO2 interacting protein 1): part of, IEA
- RPTOR (regulatory associated protein of MTOR complex 1): part of, IEA; IBA
- AKT1S1 (AKT1 substrate 1): part of, IEA
- MLST8 (MTOR associated protein, LST8 homolog): part of, IEA; IBA
- MTOR (mechanistic target of rapamycin kinase): part of, IBA; IEA
